Organism: Homo sapiens
Source: DIANA-TarBase v9 (part 2 of 4)

Targets supported by HITS-CLIP, continued:
NDUFB9, NDUFS5, NDUFV1, NECAB1, NEDD8-MDP1, NEDD9, NEFM, NEGR1, NEK10, NEK3, NEK6, NEK8, NELL1, NEMF, NEU1, NEUROD6, NEXMIF, NEXN, NFASC, NFATC4, NFKB1, NFKBIZ, NFRKB, NFX1, NFYA,
NFYB, NGEF, NHEJ1, NHP2, NHSL2, NICN1, NID2, NIFK, NIPA2, NIPAL2, NIT2, NKPD1, NLGN1, NLGN3, NLGN4X, NLGN4Y, NLRP3, NME1, NME1-NME2, NNAT, NOAZFP, NOL3, NOL4, NOL6, NOL9,
NOMO1, NOMO3, NOP2, NOS1, NOTCH2NLA, NOTCH2NLB, NOTCH2NLC, NOTCH4, NOVA1, NOVA2, NPAS3, NPDC1, NPHP3-ACAD11, NPIPA7, NPIPB15, NPTXR, NPY5R, NR0B1, NR2C1, NR4A2, NRAP, NRCAM, NRDE2, NRN1, NRROS,
NRXN2, NSL1, NSMAF, NT5C3A, NT5DC1, NTAQ1, NTM, NTN3, NTN4, NTNG1, NTNG2, NTRK2, NTRK3, NTSR2, NUDCD3, NUDT11, NUDT12, NUDT15, NUFIP1, NUP107, NUP133, NUP210L, NUP35, NWD2, NXPE3,
NXPH1, NXPH2, NXPH4, NYAP2, OAT, OBI1, OBSCN, OBSL1, OCIAD1, ODF2L, OGN, OIP5, OLFM2, OLFM3, OLFM4, OLFML2A, OLFML2B, OLIG1, OLIG2, OPALIN, OPCML, OPHN1, OPRD1, OPRK1, OPRM1,
OR10H2, OR2L3, OR2M3, OR3A2, OR6B3, ORC4, ORM2, OSBPL11, OSBPL6, OSTF1, OTOGL, OTUD3, OTUD5, OTUD7A, OVCA2, P2RX6, P2RY12, P2RY13, P2RY14, P2RY2, P3R3URF-PIK3R3, P4HA2, PABPC4L, PACRG, PACSIN1,
PADI2, PAK3, PAK5, PAK6, PALM, PANK1, PANX1, PAPSS1, PAQR5, PAQR8, PARD6A, PARG, PARN, PARP4, PARVA, PARVG, PATJ, PAX2, PAX6, PAX8, PAXIP1, PBRM1, PCDH11X, PCDH11Y, PCDH17,
PCDH19, PCDH20, PCDH8, PCDHA1, PCDHA10, PCDHA11, PCDHA12, PCDHA13, PCDHA2, PCDHA3, PCDHA5, PCDHA6, PCDHA7, PCDHA8, PCDHA9, PCDHAC1, PCDHAC2, PCDHB11, PCDHB13, PCDHB7, PCDHB8, PCDHB9, PCDHGA1, PCDHGA11, PCDHGA12,
PCDHGA2, PCDHGA3, PCDHGA4, PCDHGA5, PCDHGA6, PCDHGA7, PCDHGA8, PCDHGA9, PCDHGB1, PCDHGB2, PCDHGB3, PCDHGB4, PCDHGB5, PCDHGB6, PCDHGB7, PCDHGC4, PCDHGC5, PCK1, PCLO, PCMTD1, PCOLCE, PCSK1, PCSK2, PCYOX1L, PCYT1B,
PDCD10, PDCD2, PDCD2L, PDE10A, PDE1A, PDE4DIP, PDE6B, PDE7B, PDE8A, PDE8B, PDF, PDGFA, PDGFD, PDHA1, PDHX, PDIA5, PDK3, PDLIM3, PDLIM7, PDRG1, PDZD2, PEAK1, PECAM1, PECR, PEF1,
PELI2, PELI3, PEPD, PER3, PET117, PEX14, PEX3, PEX39, PEX5L, PFDN1, PFKL, PFKP, PGAM1, PGAM4, PGBD5, PHACTR1, PHAX, PHF20, PHF24, PHKA1, PHKG2, PHPT1, PHTF1, PHYHIP, PI15,
PI16, PIANP, PIBF1, PIERCE2, PIGB, PIGG, PIGH, PIGQ, PIGY, PIK3R3, PJA1, PKD2L1, PKIA, PKNOX2, PLA2G4C, PLA2R1, PLAA, PLAAT1, PLAT, PLBD1, PLCD1, PLCE1, PLCL1, PLCXD3, PLD5,
PLEKHA5, PLEKHB1, PLEKHF2, PLEKHG1, PLEKHG4B, PLEKHO2, PLIN2, PLK4, PLP1, PLPP1, PLPP2, PLPP4, PLPP6, PLPPR2, PLPPR4, PLRG1, PLSCR3, PLTP, PLXDC2, PLXNA2, PLXNA4, PLXNB3, PLXNC1, PMP2, PMS1,
PNMA2, PNMA8A, PNMA8C, PNPLA4, PNPLA5, PNPLA7, PNPT1, POC1B, PODNL1, PODXL2, POGLUT1, POLDIP2, POLGARF, POLR1G, POLR3B, POMP, PON1, POP5, POPDC1, PORCN, POTEF, POTEM, POU2F3, POU3F3, PPA1,
PPAN, PPEF2, PPFIA2, PPIC, PPID, PPIG, PPIL4, PPIP5K2, PPM1E, PPM1L, PPME1, PPP1R13B, PPP1R1B, PPP1R3B, PPP1R3D, PPP1R9A, PPP2R2B, PPP2R3A, PPP2R3B, PPP2R5A, PPP3CB, PPP4R2, PPP4R4, PPT2-EGFL8, PRDM15,
PRDM16, PRDM5, PRDX2, PRELP, PREX1, PREX2, PRICKLE3, PRIM1, PRIMA1, PRKAR1B, PRKCA, PRKCB, PRMT2, PRMT3, PRMT8, PROKR2, PRORP, PROSER3, PROX1, PRPF6, PRR11, PRR13, PRR16, PRR7, PRRC1,
PRRC2B, PRRG3, PRSS1, PRSS22, PRUNE2, PRXL2A, PSD, PSD2, PSMA2, PSMA6, PSMB6, PSMC4, PSMC6, PSMD10, PSMG1, PSMG3, PTCD2, PTCHD1, PTCHD4, PTDSS2, PTGIR, PTGR1, PTK6, PTOV1, PTP4A1,
PTPA, PTPDC1, PTPN12, PTPN13, PTPN14, PTPN18, PTPN5, PTPRB, PTPRC, PTPRD, PTPRE, PTPRN, PTPRN2, PTPRO, PTPRR, PTPRT, PTPRZ1, PTRHD1, PTX3, PUF60, PUM1, PUS7, PVR, PWWP2B, PWWP3B,
PXDC1, PYGM, PYROXD1, QDPR, QNG1, QPCTL, QTGAL, QTMAN, R3HCC1L, R3HDM4, RAB11B, RAB11FIP3, RAB19, RAB1A, RAB27A, RAB28, RAB31, RAB34, RAB3A, RAB3C, RAB4B, RAB4B-EGLN2, RAB6C, RAB9A, RAB9B,
RABGGTA, RAC3, RAD1, RAD17, RAI14, RALA, RAMACL, RANBP17, RANBP3L, RANBP6, RANBP9, RAP1A, RAP2B, RAPGEF4, RAPGEF5, RAPGEFL1, RARB, RARS1, RASA1, RASA2, RASA4, RASAL1, RASD2, RASEF, RASGEF1A,
RASGEF1C, RASGRF1, RASGRF2, RASGRP1, RASIP1, RASL11B, RASSF7, RAVER2, RBBP5, RBCK1, RBFOX1, RBFOX3, RBKS, RBM18, RBM27-POU4F3, RBM48, RBM5, RBM8A, RBMXL1, RBX1, RCAN1, RCC1, RCC1L, RCCD1, REEP1,
REEP2, REG3A, REG3G, RELN, REPIN1, REPS2, RER1, RETREG1, RETSAT, REXO2, REXO5, RFC4, RFPL2, RFT1, RFTN2, RFX3, RFX4, RFX6, RFXANK, RFXAP, RGL1, RGPD1, RGS17, RGS18, RGS2,
RGS20, RGS4, RGS7, RGS7BP, RHBDL1, RHCG, RHOD, RHOQ, RHPN1, RHPN2, RIC8A, RIC8B, RIGI, RILPL1, RIMBP2, RIMBP3C, RIMS1, RIMS3, RIN2, RIOK1, RIOX2, RIPK4, RIPOR2, RIT1, RITA1,
RLIM, RMI1, RMND5B, RNASEK, RNF103, RNF121, RNF128, RNF141, RNF145, RNF152, RNF166, RNF169, RNF175, RNF180, RNF181, RNF182, RNF2, RNF207, RNF208, RNF227, RNF228, RNF34, RNF7, RNGTT, RNH1,
RNLS, ROBO2, ROBO4, ROPN1B, RORB, ROS1, RP2, RP9, RPH3A, RPL17-C18orf32, RPL18A, RPL26L1, RPL27, RPL29, RPL34, RPL37, RPL7L1, RPS10, RPS10-NUDT3, RPS18, RPS20, RPS29, RPS6KA2, RPS6KA6, RPS6KL1,
RPUSD2, RPUSD4, RRAGB, RRAS, RRP7A, RRP8, RRP9, RSAD2, RSPH3, RSPO2, RSPRY1, RSRC2, RTBDN, RTKN2, RTN1, RTN2, RUFY1, RUMY2, RUMY4, RUNDC3B, RUNX1T1, RWDD2A, RWDD3, RXYLT1, RYK,
RYR1, S100A1, S100A2, S100A8, S1PR5, SAAL1, SAMD1, SAMD10, SAMD15, SAMD4A, SAMHD1, SAMM50, SAP30L, SARDH, SARNP, SARS2, SASH1, SAXO4, SAXO6, SCAMP5, SCAND1, SCD5, SCFD1, SCFD2, SCG3,
SCGB2B2, SCHIP1, SCN1A, SCN2B, SCN3A, SCN3B, SCN4B, SCN5A, SCNN1G, SCOC, SCRN3, SCRT2, SDC2, SDCCAG8, SDK2, SDR16C5, SDS, SEC11C, SEC14L5, SEC22A, SEC23A, SELENOF, SEMA3B, SEMA3G, SEMA4D,
SEMA5A, SEMA5B, SEMA6D, SENP3, SENP3-EIF4A1, SENP6, SENP7, SENP8, SEPHS2, SEPSECS, SEPT5-GP1BB, SEPTIN10, SEPTIN11, SEPTIN5, SEPTIN6, SEPTIN7, SERF1B, SERPINA1, SERPINA3, SERPINB1, SERPINB7, SERPINE2, SERPINI1, SERTM1, SET,
SETD3, SETD6, SEZ6, SEZ6L, SFMBT1, SFMBT2, SFR1, SFRP2, SFXN2, SGCG, SGIP1, SGSM1, SGTB, SH2D4A, SH3BGR, SH3GL2, SH3GL3, SH3TC2, SHC3, SHC4, SHF, SHISA2, SHISA4, SHISA6, SHISA9,
SHPRH, SHROOM2, SHROOM4, SIAH2, SIAH3, SIDT1, SIL1, SIN3B, SIPA1, SIRAL2, SIRPB1, SIX1, SKAP2, SKIC8, SLC12A5, SLC12A6, SLC12A7, SLC12A8, SLC13A3, SLC15A2, SLC16A12, SLC16A2, SLC16A4, SLC17A4, SLC17A6,
SLC17A7, SLC17A9, SLC18B1, SLC19A3, SLC1A2, SLC1A3, SLC1A4, SLC1A7, SLC24A1, SLC24A3, SLC25A16, SLC25A26, SLC25A38, SLC25A45, SLC27A1, SLC27A2, SLC27A6, SLC2A12, SLC2A13, SLC2A14, SLC2A6, SLC2A8, SLC30A3, SLC30A5, SLC30A8,
SLC30A9, SLC31A2, SLC32A1, SLC34A2, SLC35A3, SLC35B1, SLC35B2, SLC35B4, SLC35D2-HSD17B3, SLC35F1, SLC35G2, SLC38A3, SLC38A4, SLC38A6, SLC38A9, SLC40A1, SLC41A3, SLC43A1, SLC4A10, SLC4A4, SLC4A5, SLC4A8, SLC5A1, SLC5A11, SLC5A5,
SLC67A1, SLC67A2, SLC6A1, SLC6A14, SLC6A7, SLC6A9, SLC7A10, SLC7A14, SLC7A8, SLC8A1, SLC8A2, SLC9A2, SLC9A9, SLC9D1, SLCO1A2, SLCO1C1, SLFN13, SLIT1, SLIT3, SLITRK1, SLITRK2, SLITRK3, SLITRK4, SMARCAL1, SMARCD3,
SMC5, SMC6, SMG9, SMIM1, SMIM10L2B, SMIM10L3, SMIM14, SMIM17, SMIM3, SMIM43, SMIM45, SMIM48, SMIM7, SMN1, SMN2, SMOC2, SMPD3, SMS, SMU1, SMURF2, SMYD1, SMYD4, SNAP91, SNAPC5, SNED1,
SNRNP27, SNRNP40, SNTA1, SNTG1, SNURF, SNX10, SNX15, SNX16, SNX17, SNX21, SNX24, SNX29, SNX8, SOBP, SOD2, SOHLH2, SORBS2, SORCS1, SORCS3, SOWAHA, SOX2, SOX21, SPA17, SPARC, SPARCL1,
SPART, SPATA31H1, SPATA6L, SPATC1L, SPDEF, SPDL1, SPECC1L, SPECC1L-ADORA2A, SPHK1, SPHKAP, SPICE1, SPNS2, SPOCK1, SPOCK2, SPOUT1, SPR, SPRED3, SPRTN, SPTB, SPTY2D1, SRCIN1, SRD5A3, SRFBP1, SRGAP3, SRL,
SRPX2, SRRM1, SRRM4, SRSF12, SRSF3, SRXN1, SSB, SSC5D, SSTR2, ST13, ST18, ST3GAL4, ST3GAL5, ST6GAL2, ST6GALNAC3, ST6GALNAC5, ST7L, ST8SIA2, ST8SIA3, ST8SIA4, ST8SIA5, ST8SIA6, STAB1, STAC, STAG1,
STARD13, STARD8, STAU2, STC1, STEAP4, STIL, STIM2, STK10, STK26, STK32B, STK36, STK38L, STK39, STMN1, STMN2, STMN4, STRA6, STUB1, STX12, STX16-NPEPL1, STX1B, STX2, STX5, STX6, STXBP3,
STXBP5, STXBP5L, STXBP6, STYXL2, SULF1, SULF2, SULT1C4, SULT2B1, SULT4A1, SUMO1, SUN1, SUN2, SUPV3L1, SUSD4, SUV39H1, SV2A, SV2B, SVEP1, SVOP, SWT1, SYCP2, SYDE1, SYN1, SYN2, SYN3,
SYNGAP1, SYNGR1, SYNJ2BP-COX16, SYNM, SYNPO2, SYNPO2L, SYNRG, SYS1-DBNDD2, SYT1, SYT11, SYT13, SYT14, SYT16, SYT2, SYT6, SYTL1, SYTL2, SYTL4, TACR1, TAF13, TAF15, TAF5, TAGLN, TAOK3, TAP1,
TAP2, TAPT1, TASP1, TATDN3, TBC1D10B, TBC1D12, TBC1D15, TBC1D22B, TBC1D30, TBC1D32, TBC1D7, TBC1D9B, TBCB, TBCC, TBCEL, TBK1, TBL1X, TBP, TBX18, TBX2, TBX3, TC2N, TCAF2, TCAP, TCEA2,
TCEA3, TCEAL4, TCEAL9, TCERG1L, TCN2, TCOF1, TDP2, TDRD1, TDRD5, TDRD6, TECPR2, TECTB, TEK, TELO2, TENM1, TENM2, TENM3, TENM4, TESPA1, TF, TFAP2C, TG, TGFA, TGFB1I1, TGIF2-RAB5IF,
THBS2, THEM4, THNSL1, THRB, THSD1, THSD7B, THSD8, THUMPD2, THY1, TIA1, TIAM2, TIE1, TIGD1, TIGD5, TIGD7, TIMM8B, TIMM9, TIMP1, TLCD2, TLCD4-RWDD3, TLCD5, TLR3, TLR8, TM2D1, TM4SF1,
TM4SF19-DYNLT2B, TM6SF2, TM7SF3, TMBIM4, TMC5, TMC7, TMCC2, TMCC3, TMED1, TMED9, TMEFF1, TMEFF2, TMEM106C, TMEM107, TMEM108, TMEM109, TMEM116, TMEM130, TMEM131, TMEM132B, TMEM132D, TMEM143, TMEM144, TMEM145, TMEM147,
TMEM150C, TMEM154, TMEM165, TMEM176B, TMEM178A, TMEM183A, TMEM185B, TMEM196, TMEM200A, TMEM220, TMEM231, TMEM237, TMEM256-PLSCR3, TMEM263, TMEM265, TMEM266, TMEM278, TMEM35A, TMEM43, TMEM45A, TMEM47, TMEM54, TMEM59L, TMEM65, TMEM68,
TMEM69, TMEM8B, TMEM9, TMEM91, TMOD3, TMT1A, TMT1B, TMUB1, TMUB2, TMX4, TNFAIP1, TNFAIP8, TNFSF12-TNFSF13, TNFSF15, TNNC1, TNR, TNS2, TNS4, TNXB, TOE1, TOM1, TOMM40, TOP3A, TOX, TOX3,
TP53BP2, TP63, TPGS1, TPK1, TPMT, TPPP3, TPST2, TPTE, TPTEP2-CSNK1E, TRAF1, TRAF3IP2, TRAF5, TRAF6, TRAPPC11, TRAPPC13, TRAPPC2, TRAPPC8, TRAPPC9, TREX1, TRHDE, TRIB2, TRIM22, TRIM3, TRIM35, TRIM37,
TRIM38, TRIM39, TRIM44, TRIM45, TRIM5, TRIM54, TRIM59-IFT80, TRIM6, TRIM60, TRIM66, TRIM67, TRIM9, TRIQK, TRMT1, TRMT10B, TRMT1L, TRMT2A, TRMT5, TRMT6, TRMT9B, TRNT1, TRPC1, TRPC3, TRPM2, TRPM3,
TRPM6, TRPT1, TRPV2, TSFM, TSHZ2, TSNAX-DISC1, TSPAN11, TSPAN12, TSPAN15, TSPAN18, TSPAN2, TSPAN4, TSPAN7, TSPAN9, TSPOAP1, TSTD2, TTBK2, TTC1, TTC19, TTC23, TTC27, TTC29, TTC8, TTC9, TTF1,
TTLL11, TTLL7, TTN, TUBB1, TUBB2A, TUBB3, TUBD1, TUBE1, TUBG2, TUBGCP5, TUG1, TUSC1, TUT1, TXN2, TXNDC15, TXNDC16, TXNDC17, TYMS, TYSND1, TYW1, TYW5, U2SURP, UACA, UBA2, UBA3,
UBA7, UBAC1, UBALD1, UBASH3B, UBE2C, UBE2J2, UBE2L6, UBE2QL1, UBE2V1, UBL3, UBL5, UBTD1, UBTD2, UCHL1, UCK1, UCP2, UFSP1, UGDH, UGGT2, UIMC1, ULK2, UMPS, UNC5A, UNC5C, UNC5D,
UNC79, UNC80, UNG, UNK, UPF3A, UQCC1, UQCRB, USH1G, USP27X, USP32, USP35, USP40, USP44, USP45, USP48, USP49, USP53, USP9Y, UST, UTP14A, UTP14C, UXS1, VAMP4, VASH1, VASN,
VAT1L, VAV3, VDAC1, VDAC3, VEGFA, VEGFC, VILL, VLDLR, VPS35L, VPS39, VPS45, VPS50, VPS9D1, VSIG1, VSIG4, VSIR, VSTM2A, VSTM2L, VSTM5, VTCN1, VTI1A, VTI1B, VWA5B2, VWC2, VWDE,
VWF, VXN, WARS2, WASF3, WASHC2A, WASHC2C, WASHC3, WDR1, WDR13, WDR17, WDR25, WDR3, WDR54, WDR64, WDR83OS, WDR90, WIPF3, WLS, WNK3, WNT5A, WRNIP1, WSB2, WWC2, WWOX, WWTR1,
XIRP1, XIRP2, XKR4, XKR7, XKR8, XRN2, XXYLT1, XYLT1, YARS1, YBX3, YIF1A, YIPF1, YIPF4, YIPF6, YPEL3, YPEL4, YWHAH, YY1AP1, ZBED1, ZBED8, ZBTB11, ZBTB12, ZBTB46, ZBTB49, ZBTB7C,
ZBTB8A, ZBTB9, ZC2HC1A, ZC3H10, ZC3H11B, ZC3H6, ZC4H2, ZCCHC7, ZDBF2, ZDHHC1, ZDHHC2, ZDHHC20, ZDHHC22, ZDHHC4, ZDHHC8, ZFP14, ZFP2, ZFP28, ZFP37, ZFP92, ZFPL1, ZFTA, ZFY, ZFYVE16, ZFYVE19,
ZHX1-C8orf76, ZIC3, ZKSCAN2, ZMAT1, ZMAT5, ZNF10, ZNF133, ZNF136, ZNF141, ZNF182, ZNF184, ZNF195, ZNF212, ZNF226, ZNF234, ZNF253, ZNF276, ZNF280C, ZNF280D, ZNF283, ZNF287, ZNF30, ZNF304, ZNF322, ZNF324B,
ZNF326, ZNF329, ZNF334, ZNF337, ZNF34, ZNF383, ZNF385B, ZNF385D, ZNF398, ZNF415, ZNF418, ZNF423, ZNF426, ZNF433, ZNF438, ZNF441, ZNF461, ZNF48, ZNF497, ZNF500, ZNF506, ZNF510, ZNF511, ZNF511-PRAP1, ZNF521,
ZNF527, ZNF528, ZNF532, ZNF562, ZNF568, ZNF572, ZNF575, ZNF583, ZNF593, ZNF606, ZNF611, ZNF615, ZNF619, ZNF624, ZNF628, ZNF662, ZNF664, ZNF667, ZNF696, ZNF70, ZNF71, ZNF713, ZNF732, ZNF736, ZNF74,
ZNF76, ZNF777, ZNF780B, ZNF784, ZNF786, ZNF804A, ZNF808, ZNF831, ZNF839, ZNF84, ZNF841, ZNF845, ZNF860, ZNF879, ZNF99, ZNHIT2, ZNRD2, ZSCAN26, ZSCAN29, ZSCAN9

Targets supported by HITS-CLIP, PAR-CLIP (4602):
AAAS AAK1 AAR2 AARS1 AARS2 AASDHPPT AATF ABAT ABCA2 ABCA3 ABCB10 ABCC1 ABCC10 ABCC2 ABCD4 ABCF2 ABCG4 ABHD12 ABHD13 ABHD14A-ACY1 ABHD14B ABHD17C ABHD2 ABHD4 ABI1
ABI2 ABI3BP ABL2 ABLIM1 ABLIM3 ABR ABTB2 ACACA ACAD9 ACADSB ACADVL ACBD3 ACE ACHE ACIN1 ACO1 ACO2 ACOT8 ACSF3 ACSL5 ACTA1 ACTB ACTG1 ACTL6A ACTN1
ACTR1A ACTR3 ACTR5 ACVR1C ACVR2A ACVR2B ADAM10 ADAM17 ADAM19 ADAMTS1 ADAP1 ADAR ADARB1 ADCY1 ADCY6 ADCY9 ADD1 ADD3 ADGRA2 ADGRA3 ADGRB2 ADGRE5 ADGRF1 ADGRG1 ADGRG6
ADGRL1 ADGRL2 ADGRL3 ADIPOR1 ADIPOR2 ADISSP ADM ADNP2 ADO ADORA2B ADPRHL1 ADRB1 ADRB2 ADRM1 AEN AFAP1 AFDN AFF1 AFF4 AFG2A AFTPH AGAP1 AGAP2 AGAP3 AGO1
AGO2 AGPAT1 AGPAT3 AGR2 AGRN AGTPBP1 AGTRAP AHCTF1 AHCY AHCYL2 AHDC1 AHNAK AHSA1 AIF1L AIFM1 AIG1 AIMP2 AJM1 AKAP1 AKAP11 AKAP12 AKAP13 AKAP5 AKAP8 AKAP8L
AKIRIN2 AKNA AKT1 AKT1S1 AKT2 AKT3 ALAS1 ALDH16A1 ALDH18A1 ALDH1A3 ALDH9A1 ALG10 ALG10B ALG12 ALG13 ALKBH5 ALMS1 ALPK3 AMBRA1 AMD1 AMDHD2 AMER1 AMMECR1L AMN1 AMOTL1
AMPD2 AMZ2 ANAPC13 ANAPC16 ANAPC2 ANGEL1 ANGEL2 ANKFY1 ANKH ANKRA2 ANKRD11 ANKRD12 ANKRD13C ANKRD27 ANKRD28 ANKRD40 ANKRD42 ANKRD44 ANKRD49 ANKRD50 ANKRD9 ANKS1A ANKZF1 ANO1 ANO10
ANO6 ANO8 ANOS1 ANP32A ANP32B ANPEP ANTXR1 ANXA1 ANXA11 ANXA7 AOC2 AP1B1 AP1G1 AP1S1 AP2A1 AP2A2 AP2B1 AP2M1 AP3B1 AP3D1 AP3M1 AP3M2 AP4B1 AP5B1 AP5M1
AP5S1 APAF1 APBB2 APBB3 APC APC2 APEX2 APH1A API5 APLP2 APMAP APOBEC3F APOLD1 APOOL APP APPBP2 AQR AR ARAF ARAP2 ARAP3 AREG ARF1 ARF3 ARF4
ARF6 ARFGAP1 ARFGEF3 ARFIP2 ARG2 ARGLU1 ARHGAP1 ARHGAP11A ARHGAP12 ARHGAP17 ARHGAP18 ARHGAP19 ARHGAP21 ARHGAP26 ARHGAP29 ARHGAP32 ARHGAP33 ARHGAP35 ARHGAP39 ARHGAP5 ARHGDIA ARHGEF1 ARHGEF10 ARHGEF11 ARHGEF12
ARHGEF17 ARHGEF18 ARHGEF19 ARHGEF28 ARHGEF39 ARHGEF4 ARID1A ARID1B ARID3A ARID4B ARID5B ARIH2 ARK2C ARK2N ARL14EP ARL2BP ARL4D ARL5A ARL6IP5 ARL6IP6 ARMC8 ARPC2 ARPC3 ARPC4 ARPIN
ARRB2 ARRDC1 ARRDC2 ARTN ASAH1 ASAP1 ASAP2 ASB13 ASB6 ASB7 ASCC2 ASCC3 ASF1A ASH1L ASIC1 ASNS ASPH ASS1 ATAD1 ATF1 ATF2 ATF6 ATF7 ATF7IP ATG101
ATG13 ATG14 ATG2A ATG4B ATG4D ATL2 ATMIN ATN1 ATOSB ATP11A ATP11C ATP13A1 ATP13A2 ATP1A3 ATP1B3 ATP2A3 ATP2B1 ATP2B4 ATP2C1 ATP5F1A ATP5MJ ATP5PD ATP5PO ATP6AP1 ATP6V0A1
ATP6V0A2 ATP6V0B ATP6V0E2 ATP6V1A ATP6V1D ATP6V1G1 ATP6V1H ATP8B1 ATP9A ATRN ATXN10 ATXN1L ATXN2 ATXN7L3 AUP1 AURKA AVL9 AXIN1 AXIN2 B2M B3GALNT1 B3GALT2 B3GAT3 B4GALNT1 B4GALNT3
B4GALT1 B4GALT3 B4GAT1 BABAM2 BACE2 BACH2 BAG1 BAG3 BAG4 BAG5 BAHCC1 BAHD1 BAIAP2 BAIAP2L1 BAK1 BANP BAP1 BAZ1B BAZ2A BAZ2B BBS10 BBS2 BBX BCAM BCAP29
BCAR1 BCKDK BCL10 BCL2L1 BCL6 BCL7A BCL7B BCL9 BCL9L BCLAF1 BCOR BCS1L BDP1 BEND3 BEND4 BEND7 BFAR BHLHE40 BICD1 BICD2 BICRA BIRC3 BIVM-ERCC5 BLM BLMH
BLOC1S4 BLOC1S5 BLTP1 BLTP3A BLVRB BLZF1 BMAL2 BMF BMP2 BMP2K BMP4 BMPR1A BOLA3 BPNT1 BPNT2 BRAP BRCA2 BRCC3 BRD1 BRD2 BRD3 BRD4 BRI3BP BRINP3 BRIX1
BRMS1L BROX BRPF1 BRPF3 BRWD1 BTAF1 BTBD3 BTBD7 BTF3L4 BTG3 BUD23 BZW2 C11orf24 C11orf68 C15orf61 C17orf58 C17orf75 C19orf12 C19orf25 C19orf47 C19orf53 C1orf159 C1orf198 C1orf21 C1orf216
C1orf226 C21orf91 C2CD2 C2CD5 C2orf68 C5orf15 C6orf132 C6orf136 C6orf47 C6orf62 C7orf25 C8orf58 C8orf76 C9orf40 CABIN1 CABLES2 CABYR CACFD1 CACNA1B CACNA1E CACNA1H CACNA1S CACNA2D2 CACNB4 CACUL1
CAD CADM4 CALCOCO2 CALCRL CALM1 CALM2 CALM3 CALU CAMK1D CAMK2G CAMK4 CAMKK2 CAMSAP1 CAMSAP2 CAMSAP3 CAMTA1 CAMTA2 CANT1 CANX CAP1 CAPN1 CAPN15 CAPN2 CAPN7 CAPRIN2
CAPS CAPZB CARF CARM1 CARNMT1 CARS1 CASC3 CASK CASKIN2 CASP2 CASP3 CASP4 CASP7 CAST CAT CBFA2T2 CBL CBLL1 CBX2 CBX4 CBX6 CC2D1A CCAR1 CCAR2 CCDC127
CCDC186 CCDC25 CCDC47 CCDC59 CCDC6 CCDC71 CCDC82 CCDC85C CCDC87 CCDC88A CCDC92 CCDC93 CCDC97 CCNB2 CCND2 CCND3 CCNE2 CCNI CCNK CCNL1 CCNL2 CCNT1 CCNT2 CCNY CCNYL1
CCP110 CCSAP CCSER1 CCT6A CCT8 CD109 CD151 CD164 CD200 CD200R1 CD24 CD276 CD2AP CD2BP2 CD4 CD44 CD46 CD47 CD48 CD59 CD68 CD81 CD83 CD9 CD99
CD99L2 CDC20 CDC23 CDC25B CDC34 CDC40 CDC42BPA CDC42BPG CDC42EP1 CDC42SE1 CDC50B CDC5L CDC6 CDC7 CDC73 CDCA2 CDCA4 CDCA8 CDCP1 CDH1 CDH2 CDH24 CDH4 CDIN1 CDIP1
CDIPT CDK1 CDK19 CDK4 CDK5R1 CDK5RAP1 CDK8 CDKAL1 CDKN1A CDR2L CDS2 CDV3 CEBPB CEBPG CECR2 CELF1 CELF2 CELSR1 CELSR3 CEMIP2 CENPF CENPI CENPK CENPL CENPN
CENPO CENPV CENPX CEP120 CEP126 CEP128 CEP162 CEP170B CEP192 CEP20 CEP250 CEP295 CEP44 CEP55 CEP57L1 CEP68 CEP85L CEP97 CERK CERS2 CERS5 CERS6 CFAP263 CFAP97 CFL2
CFLAR CGGBP1 CGN CHAC1 CHAF1A CHCHD1 CHCHD2 CHCHD6 CHD2 CHD3 CHD5 CHD8 CHD9 CHEK1 CHI3L2 CHL1 CHMP1A CHMP2B CHMP7 CHP1 CHPF CHPT1 CHRAC1 CHRNB1 CHST15
CHST3 CHST6 CHTF18 CHTF8 CHTOP CHUK CIAO1 CIAO2A CIART CIB1 CIP2A CIPC CISD2 CISD3 CISH CIT CITED2 CIZ1 CKAP2 CKAP5 CKB CLASP1 CLCN3 CLCN5 CLCN7
CLEC16A CLIC4 CLIC5 CLINT1 CLIP1 CLIP2 CLK1 CLK2 CLMN CLN3 CLN8 CLOCK CLP1 CLPB CLPX CLTB CLU CLUH CMIP CMKLR1 CMTR1 CMYA5 CNDP2 CNEP1R1 CNKSR3
CNN3 CNNM2 CNNM3 CNNM4 CNOT1 CNOT12 CNOT2 CNOT3 CNOT4 CNOT6 CNOT6L CNOT7 CNOT8 CNOT9 CNP CNPPD1 CNST CNTNAP1 COA1 COA3 COBLL1 COG1 COG8 COL12A1 COL18A1
COL19A1 COL27A1 COL3A1 COL4A2 COL6A1 COL6A2 COLGALT1 COMMD4 COMT COPA COPB2 COPG2 COPS4 COPS6 COPZ1 COQ10B COQ9 CORO1A CORO1C CORO7 COTL1 COX10 COX15 COX16 COX18
COX8A CPA4 CPAP CPD CPEB2 CPEB3 CPEB4 CPNE1 CPNE2 CPNE3 CPNE8 CPOX CPS1 CPSF2 CPSF3 CPSF6 CPSF7 CPT1A CPT1C CRACD CRAMP1 CRBN CREB3L2 CREBRF CRIM1
CRIP2 CRTAP CRTC1 CRTC3 CRY2 CRYBG1 CRYBG3 CRYZ CRYZL1 CS CSDE1 CSE1L CSF1 CSGALNACT2 CSK CSMD1 CSNK1G1 CSNK2A1 CSPG4 CSPP1 CSRNP1 CSRNP2 CSRNP3 CSTF1 CSTF2
CSTF2T CTBP1 CTC1 CTCF CTDNEP1 CTDSP2 CTDSPL CTDSPL2 CTNNAL1 CTNNB1 CTNNBL1 CTNND1 CTNND2 CTPS2 CTR9 CTSB CTSD CTSL CTSZ CUEDC2 CUL1 CUL2 CUL3 CUL4B CUL5
CUL7 CUX1 CWC25 CXADR CXCL8 CXXC4 CYB561 CYB561D1 CYB5A CYB5D1 CYB5R1 CYB5R3 CYB5R4 CYBB CYCS CYFIP2 CYLD CYP51A1 CYRIB CYTH1 DAAM1 DAB2IP DAG1 DAGLA DALRD3
DAP3 DAPK3 DAXX DAZAP1 DBN1 DBNDD1 DBT DCAF1 DCAF11 DCAF12 DCAF15 DCAF17 DCAF7 DCAKD DCC DCK DCLRE1A DCLRE1B DCP1A DCPH1 DCPS DCTN1 DCTN4 DCTN5 DCUN1D1
DCUN1D2 DCUN1D3 DCUN1D4 DDAH1 DDB1 DDHD1 DDI2 DDR1 DDR2 DDX1 DDX18 DDX39A DDX39B DDX3X DDX42 DDX47 DDX49 DDX50 DDX52 DDX54 DDX6 DEDD DEF6 DEF8 DEGS1
DENND11 DENND1A DENND1B DENND2B DENND4B DENND4C DENND5A DENND5B DEPDC1 DERL1 DERL2 DESI2 DFFA DGAT1 DGAT2 DGCR2 DGKA DGKD DGKH DGKZ DHCR7 DHDDS DHRS11 DHTKD1 DHX15
DHX16 DHX29 DHX30 DHX32 DHX33 DHX38 DHX40 DHX57 DHX58 DHX8 DHX9 DIAPH1 DIAPH2 DICER1 DIDO1 DIP2A DIP2C DIPK1B DIS3 DIS3L DIXDC1 DKK1 DLD DLG1 DLG4
DLG5 DLGAP4 DLX2 DMD DMPK DMTF1 DMTN DMXL1 DMXL2 DNA2 DNAAF5 DNAH10 DNAJA1 DNAJB1 DNAJB11 DNAJB12 DNAJB14 DNAJB2 DNAJB6 DNAJB9 DNAJC1 DNAJC13 DNAJC16 DNAJC17 DNAJC18
DNAJC27 DNAJC3 DNAJC30 DNAJC5 DNAJC6 DNM1L DNM2 DNMBP DNMT1 DNMT3A DNMT3B DNTTIP2 DOCK7 DOCK9 DOK3 DOP1A DOP1B DORIP1 DOT1L DPAGT1 DPH1 DPM1 DPP3 DPP4 DPP8
DPP9 DPY19L4 DPYSL3 DPYSL5 DR1 DSE DSEL DSP DSTYK DTD1 DTD2 DTL DTNA DTNB DTX1 DTX2 DTX3L DTX4 DUSP11 DUSP12 DUSP16 DUSP2 DUSP3 DUSP4 DUSP5
DUSP7 DUSP8 DUSP9 DVL2 DYNC1H1 DYNC1LI2 DYNLL1 DYNLL2 DYNLRB1 DYRK1A DYRK1B E2F1 E2F2 E2F6 E2F7 E2F8 EAF1 EARS2 ECD ECE1 ECH1 ECHS1 ECPAS ECT2 EDEM1
EDEM2 EDEM3 EDIL3 EDN1 EEF1A1 EEF1A2 EEF1E1 EFCAB14 EFEMP1 EFHD2 EFNA3 EFNA5 EFNB1 EFNB2 EFTUD2 EGFR EGR3 EHD1 EHD2 EHD4 EHF EHMT2 EI24 EIF1AD EIF2A
EIF2AK4 EIF2B1 EIF2B4 EIF2S1 EIF2S2 EIF3B EIF3C EIF3E EIF3G EIF3K EIF3M EIF4A1 EIF4A2 EIF4A3 EIF4E2 EIF4EBP1 EIF4ENIF1 EIF4G1 EIF4G3 EIF5 EIF5A EIF5B ELAVL1 ELAVL2 ELF2
ELF3 ELF4 ELFN1 ELFN2 ELK1 ELK3 ELK4 ELL3 ELMO1 ELOA ELOVL1 ELOVL5 ELOVL6 ELOVL7 ELP3 ELP5 ELP6 EMC1 EMC2 EMC9 EML6 EMP1 EMP2 EMSY ENAH
ENC1 ENDOD1 ENO1 ENOPH1 ENPP4 ENSA ENSG00000111780 ENSG00000198211 ENSG00000248751 ENSG00000251357 ENSG00000254692 ENSG00000263020 ENSG00000270299 ENSG00000284292 ENTPD4 ENTPD5 ENTPD6 ENTREP3 EPB41 EPB41L1 EPB41L2 EPC1 EPC2 EPG5 EPHA1
EPHA2 EPHB2 EPHB4 EPHX1 EPM2AIP1 EPN1 EPN2 EPOR EPRS1 EPS15 EPS15L1 EPS8L1 ERAL1 ERAP1 ERBB2 ERBB3 ERBIN ERC1 ERCC3 ERCC4 ERCC6 ERCC6L2 ERF ERG28 ERGIC1
ERGIC2 ERI2 ERI3 ERLEC1 ERLIN1 ERMARD ERN1 ERP29 ESCO1 ESD ESPL1 ESRP1 ESRP2 ESRRA ESS2 ESYT1 ESYT2 ETF1 ETFDH ETNK1 ETNK2 ETS1 ETS2 ETV1 EWSR1
EXD2 EXO1 EXOC1 EXOC4 EXOC5 EXOC6B EXOC8 EXOSC6 EXOSC9 EXPH5 EXT2 EXTL2 EXTL3 EYA1 EYA3 EZH1 EZR F11R F2RL1 F8 FA2H FADD FADS2 FADS3 FAF2
FAM111B FAM114A1 FAM117B FAM120C FAM135A FAM149B1 FAM168A FAM168B FAM171A1 FAM171A2 FAM174A FAM20B FAM219A FAM222B FAM234B FAM43A FAM53B FAM76B FAM89B FAM8A1 FANCA FANCD2 FANCI FANCM FAR1
FAR2 FARP1 FARP2 FARS2 FARSA FARSB FASTKD1 FASTKD2 FASTKD4 FAT1 FAT2 FAT4 FAXC FBL FBLN1 FBN1 FBN2 FBRS FBXL14 FBXL16 FBXL17 FBXL18 FBXL19 FBXL20 FBXL4
FBXO21 FBXO22 FBXO25 FBXO28 FBXO3 FBXO30 FBXO31 FBXO33 FBXO38 FBXO41 FBXO42 FBXO45 FBXO46 FBXO7 FBXO8 FBXO9 FBXW11 FBXW2 FBXW5 FBXW7 FCGBP FDFT1 FDPS FDX1 FECH
FEM1B FEN1 FER FERMT1 FERMT2 FGD1 FGD6 FGFR1 FGFR3 FGFR4 FGFRL1 FHIP1A FHIP1B FHIP2B FHOD1 FHOD3 FIG4 FIP1L1 FITM2 FJX1 FKBP10 FKBP4 FKBP8 FKTN FLCN
FLII FLNB FLOT1 FLOT2 FLRT2 FLRT3 FMNL2 FMNL3 FNBP1 FNBP4 FNDC3A FNDC3B FNDC4 FNIP2 FNTB FOCAD FOS FOXA1 FOXJ2 FOXJ3 FOXM1 FOXN2 FOXN3 FOXO3 FOXP1
FOXP2 FOXP4 FOXRED1 FRAS1 FREM2 FRK FRMD6 FRS2 FRYL FSBP FSCN1 FSD1L FSTL5 FTO FUBP3 FUCA2 FURIN FUS FUT4 FUT8 FXR2 FYCO1 FYRD1 FZD1 FZD10
FZD3 FZD4 FZD5 FZD6 FZR1 G2E3 G3BP1 G3BP2 G6PD GAA GAB1 GAB2 GABARAP GABARAPL1 GABPB2 GABRB3 GABRD GADD45A GAK GAL3ST1 GALC GALNT1 GALNT12 GALNT18 GALNT5
GALNT6 GALNT7 GAMT GANAB GAPVD1 GAREM1 GARRE1 GAS7 GATA2 GATAD2A GATAD2B GBA2 GBF1 GCAT GCC2 GCLM GCNT2 GCNT4 GDAP2 GDF11 GDI1 GEMIN4 GEMIN5 GET3 GFM1
GFOD1 GFOD2 GGA1 GGA2 GGA3 GHITM GID8 GIGYF1 GINS1 GIPC1 GIT1 GJA1 GJB3 GJC1 GK5 GLCCI1 GLE1 GLG1 GLI2 GLI3 GLIS3 GLMN GLRX2 GLS GLT8D1
GLUL GLYR1 GMIP GMPPA GMPR2 GMPS GNA13 GNAO1 GNAQ GNB1 GNB2 GNB4 GNB5 GNE GNG12 GNG4 GNL1 GNPDA1 GNPNAT1 GNS GOLGA3 GOLIM4 GOLM2 GOLPH3 GON4L
GORAB GORASP1 GORASP2 GOT2 GPAA1 GPAT3 GPAT4 GPATCH11 GPATCH2L GPATCH3 GPATCH8 GPBP1 GPCPD1 GPD1 GPD1L GPD2 GPHN GPN1 GPR137 GPR150 GPR157 GPR161 GPR17 GPR180 GPR3
GPRC5A GPRIN3 GPS1 GPSM2 GPT2 GPX7 GRAMD1A GRAMD1B GRB10 GREB1L GREM2 GRHL3 GRIA4 GRIN2C GRIN2D GRINA GRK2 GRK3 GRK4 GRK6 GRM1 GRSF1 GSE1 GSPT1 GSR
GSS GSTO2 GTF2A2 GTF2B GTF2F1 GTF2H1 GTF2I GTF2IRD1 GTF3A GTF3C1 GTF3C2 GTF3C3 GTF3C4 GTPBP1 GTPBP2 GTSE1 GUCY1A1 GUK1 GYG1 GYS1 H2AC12 H2AC13 H2AX H2BC15 H2BC21

microRNA: hsa-let-7i-5p
